Compound: potassium chloride
Species: Homo sapiens
Database: DSigDB
Evidence: text mining of abstracts

Genes named with it (11):
- ALB (albumin): PMID 20083724, 24843824, 24843824, 24798150, 22204999, 22339705
- BDNF-AS (BDNF antisense RNA): PMID 22388097, 22388097, 20943655, 19913518, 21199267, 21228173
- EDN1 (endothelin 1): PMID 24556256, 21631169, 23049786, 23615157, 23429763
- HBB (hemoglobin subunit beta): PMID 24462850, 21572605, 24355460, 22204999, 21576026, 23317882
- INS (insulin): PMID 24766936, 19926919, 20620469, 21205126, 20350918, 22341647
- KNG1 (kininogen 1): PMID 23527896, 21631169, 19945846, 23429763, 22073309
- LDHA (lactate dehydrogenase A): PMID 22366130, 20685431, 20649558, 24798150, 20303175, 22859408
- SLC12A4 (solute carrier family 12 member 4): PMID 21666489, 22813581, 21228173, 21576026, 19932740, 24227191
- SLC12A5 (solute carrier family 12 member 5): PMID 20219572, 24607929, 20044519, 21435143, 22388097, 24024616
- SLC12A6 (solute carrier family 12 member 6): PMID 21147077, 21147077, 21147077, 21147077, 21486764, 22813581
- TNF (tumor necrosis factor): PMID 22341647, 20677646, 23672175, 21800096, 20874690
